Gene set: UBP13
Organism: Saccharomyces cerevisiae
Source: YeastEnrichr library PPI Hubs BioGRID 2018
Set type: interaction partners of the named gene

Genes (63):
- KKQ8 (putative serine/threonine protein kinase KKQ8)
- RPL6B (60S ribosomal protein eL6 RPL6B)
- RPS6B (40S ribosomal protein eS6 RPS6B)
- SAH1 (adenosylhomocysteinase)
- RPS16A (40S ribosomal protein uS9 RPS16A)
- SEC65 (RNA-binding signal recognition particle subunit SEC65)
- RPP2B (ribosomal protein P2 RPP2B)
- YEF3 (translation elongation factor EF-3)
- TIF2 (translation initiation factor eIF4A)
- ISW1 (chromatin-remodeling ATPase ISW1)
- CCR4 (CCR4-NOT core exoribonuclease subunit CCR4)
- UBP13 (ubiquitin-specific protease UBP13)
- ENO2 (phosphopyruvate hydratase ENO2)
- RPL4A (60S ribosomal protein uL4 RPL4A)
- HMT1 (protein-arginine omega-N methyltransferase HMT1)
- ASC1 (40S ribosomal protein RACK1 ASC1)
- NAB2 (mRNA-binding protein NAB2)
- GPM1 (phosphoglycerate mutase GPM1)
- RPN11 (proteasome regulatory particle lid subunit RPN11)
- RPL25 (60S ribosomal protein uL23 RPL25)
- RPL17B (60S ribosomal protein uL22 RPL17B)
- RPS3 (40S ribosomal protein uS3 RPS3)
- CTS2 (putative chitinase)
- PSG1 (Psg1p)
- RPS5 (40S ribosomal protein uS7 RPS5)
- RPS19B (40S ribosomal protein eS19 RPS19B)
- CHZ1 (Chz1p)
- GPP1 (glycerol-1-phosphatase GPP1)
- HSE1 (ESCRT-0 subunit protein HSE1)
- SSA1 (Hsp70 family ATPase SSA1)
- SSB2 (Hsp70 family ATPase SSB2)
- ILV5 (ketol-acid reductoisomerase)
- RPL26A (60S ribosomal protein uL24 RPL26A)
- IPP1 (inorganic diphosphatase IPP1)
- COF1 (cofilin)
- HSC82 (Hsp90 family chaperone HSC82)
- DHH1 (DExD/H-box ATP-dependent RNA helicase DHH1)
- RPL13A (60S ribosomal protein eL13 RPL13A)
- PRP21 (Prp21p)
- GSP1 (Ran GTPase GSP1)
- RPS24A (40S ribosomal protein eS24 RPS24A)
- RPL30 (60S ribosomal protein eL30 RPL30)
- AHP1 (thioredoxin peroxidase AHP1)
- RPL12A (60S ribosomal protein uL11 RPL12A)
- RPS20 (40S ribosomal protein uS10 RPS20)
- RPL24A (60S ribosomal protein eL24 RPL24A)
- RPL8A (60S ribosomal protein eL8 RPL8A)
- GIS2 (mRNA-binding translational activator GIS2)
- STM1 (Stm1p)
- KSP1 (putative serine/threonine protein kinase KSP1)
- PDS1 (securin)
- RPL33A (60S ribosomal protein eL33 RPL33A)
- LOC576779
- SSB1 (Hsp70 family ATPase SSB1)
- PGI1 (glucose-6-phosphate isomerase)
- EFT1 (elongation factor 2)
- MPT5 (Mpt5p)
- INO80 (chromatin-remodeling ATPase INO80)
- RPS7B (40S ribosomal protein eS7 RPS7B)
- RPS9B (40S ribosomal protein uS4 RPS9B)
- DUF1 (Duf1p)
- SSA2 (Hsp70 family chaperone SSA2)
- PMA1 (H(+)-exporting P2-type ATPase PMA1)
